Organism: Danio rerio
Source: Gene Ontology annotations
Aspect: biological process
Evidence codes: IGI genetic interaction; IMP mutant phenotype

Genes annotated directly (7):
- cdh7a (cadherin 7a): acts upstream of or within, IMP PMID:18665394
- col15a1a (collagen, type XV, alpha 1a): acts upstream of or within, IMP PMID:18281032
- dla (deltaA): acts upstream of or within, IMP PMID:10074451
- fstl1a (follistatin like 1a): acts upstream of or within, IGI with ZFIN:ZDB-MRPHLNO-090909-6, ZFIN:ZDB-MRPHLNO-090909-7 PMID:18948415
- fstl1b (follistatin like 1b): acts upstream of or within, IGI with ZFIN:ZDB-MRPHLNO-090909-6, ZFIN:ZDB-MRPHLNO-090909-7 PMID:18948415
- pacsin3 (protein kinase C and casein kinase substrate in neurons 3): acts upstream of or within, IMP PMID:19997509
- tbxta (T-box transcription factor Ta): acts upstream of or within, IMP PMID:8681803

Further genes annotated to more specific terms (5):
atp6v0ca, vps18, dstyk, cav1, mib1

GO term: notochord cell differentiation
The process in which relatively unspecialized cells acquire specialized structural and/or functional features cells that make up the notochord. Differentiation includes the processes involved in commitment of a cell to a notochord cell fate.
Identifier: GO:0060034
Parent terms: is a cell differentiation; part of notochord development
Child terms with annotated genes: notochord cell development (5)
